Gene set: TG(20:3n6/22:6(4Z,7Z,10Z,13Z,16Z,19Z)/20:4(8Z,11Z,14Z,17Z))
Species: Homo sapiens
Database: Harmonizome dataset HMDB Metabolites of Enzymes
Link: http://www.hmdb.ca/metabolites/HMDB53996
Set type: metabolite
Association: protein-metabolite associations by manual literature curation
Measurement: association by literature curation

Genes (34):
APOA1, APOA4, APOA5, APOB, APOC3, APOE, CD36, CEL, CES1, CETP, CPT1A, CPT1B, CPT2, DGAT1, DGAT2, LIPA, LIPC, LIPE, LIPF, LIPG, LPL, MGLL, MOGAT1, MOGAT2, MOGAT3,
MTTP, P4HB, PLB1, PNLIP, PNLIPRP1, PNLIPRP2, PNPLA3, PNPLA4, SLC27A1
